Gene list: MERTK Signaling
Species: Homo sapiens
Database: Enrichr library Elsevier Pathway Collection
Set type: genes taking part in a curated pathway
Resource: http://www.transgene.ru/disease-pathways/

Genes (46):
- RASGRF1 (Ras protein specific guanine nucleotide releasing factor 1)
- RHOA (ras homolog family member A)
- MAPK1 (mitogen-activated protein kinase 1)
- LGALS3 (galectin 3)
- CLIP1 (CAP-Gly domain containing linker protein 1)
- IL6 (interleukin 6)
- MERTK (MER proto-oncogene, tyrosine kinase)
- DOCK1 (dedicator of cytokinesis 1)
- DIAPH1 (diaphanous related formin 1)
- BCAR1 (BCAR1 scaffold protein, Cas family member)
- MAP3K1 (mitogen-activated protein kinase kinase kinase 1)
- PXN (paxillin)
- PTK2 (protein tyrosine kinase 2)
- RAF1 (Raf-1 proto-oncogene, serine/threonine kinase)
- PROS1 (protein S)
- CRK (CRK proto-oncogene, adaptor protein)
- ROCK2 (Rho associated coiled-coil containing protein kinase 2)
- PDPK1 (3-phosphoinositide dependent protein kinase 1)
- TIAM1 (TIAM Rac1 associated GEF 1)
- IQGAP1 (IQ motif containing GTPase activating protein 1)
- MAPK3 (mitogen-activated protein kinase 3)
- TUB (TUB bipartite transcription factor)
- AKT1 (AKT serine/threonine kinase 1)
- RAC1 (Rac family small GTPase 1)
- SRC (SRC proto-oncogene, non-receptor tyrosine kinase)
- GRB2 (growth factor receptor bound protein 2)
- MTOR (mechanistic target of rapamycin kinase)
- PAK1 (p21 (RAC1) activated kinase 1)
- GAS6 (growth arrest specific 6)
- RALGDS (ral guanine nucleotide dissociation stimulator)
- RALBP1 (ralA binding protein 1)
- TNK2 (tyrosine kinase non receptor 2)
- TNF (tumor necrosis factor)
- SOS1 (SOS Ras/Rac guanine nucleotide exchange factor 1)
- ITPR1 (inositol 1,4,5-trisphosphate receptor type 1)
- TULP1 (TUB like protein 1)
- JUN (Jun proto-oncogene, AP-1 transcription factor subunit)
- CDC42 (cell division cycle 42)
- PLCG2 (phospholipase C gamma 2)
- VAV1 (vav guanine nucleotide exchange factor 1)
- MAP2K1 (mitogen-activated protein kinase kinase 1)
- PRKCB (protein kinase C beta)
- FOS (Fos proto-oncogene, AP-1 transcription factor subunit)
- WAS (WASP actin nucleation promoting factor)
- CXCL8 (C-X-C motif chemokine ligand 8)
- SHC1 (SHC adaptor protein 1)
